GLIS1 (GLIS family zinc finger 1)
Homo sapiens, ChEA3 tissue library, urinary

Content: genes co-expressed with the factor in samples of this tissue

Co-expressed genes (300):
EXOC3L4, BAIAP2L2, ASB9, RAB3IL1, USH1C, TMEM150A, MAF, QDPR, SNTA1, MYO7A, PDK2, SLC4A4, HNF4A, PC, OGDH, GPR137B, HMGCL, NGEF, COLEC11, ACADL, ABHD6, GLB1L, MYO7B, NMNAT3, RTKN,
VIL1, ACO2, RAB11FIP5, ACOT12, FAH, HNF1A, ARL8A, AIFM1, ALDH8A1, THPO, ASL, ALPL, FOLH1, INSRR, ADRA2B, GLIS2, ACMSD, AKR1A1, SYPL2, HAAO, ASS1, RAB11FIP3, ZDHHC1, GAS2L1P2, TBC1D10A,
CSDC2, RNF183, LDHD, MIA2, BEND5, SLC34A1, HSD17B8, KHK, ARSL, IGSF11, SARDH, MTHFS, SLC25A42, PROC, VPS37D, SLC27A2, CARD10, ACAD11, GLOD5, ACBD4, TFEB, TMEM176A, SUGCT, PKP4, TRPV4,
AMN, ACP5, SLC34A3, MLXIPL, SLC22A13, SMPD1, AMDHD2, CHDH, PDZK1IP1, HGD, RGPD3, MCEE, BCKDHA, FN3K, KLC4, TMEM176B, CASTOR1, TNFSF12, MSRA, IQSEC2, LACTB2, RP11-736N17.9, CHST13, LRP2, SLC47A1,
PKLR, ACADS, FCAMR, MTARC2, TMT1B, IPO13, SEPTIN4, NLRP6, ZNF513, HPN, TRIM47, EXOC3L2, KANK3, HOXD8, HSD17B14, CDHR5, SLC5A9, TINAG, DOK4, HDAC11, MAPT, DNAJC6, SLC5A2, GK, RAB1A,
SLC6A13, GHDC, EHHADH, APOE, TTC36, PRDX5, PTH1R, FMO1, MAPKAPK2, RBKS, PMM1, NUCB1, GET3, RENBP, ALDOB, PRODH2, ASPDH, NHERF1, ACSM2A, SERPINF2, CLTRN, ADH6, RORC, PCSK1N, SCB-64M4.1,
ABCC6, PLA2G12B, ARHGAP24, PCYT2, CLYBL, HOGA1, KLHDC9, PPARGC1A, FAM133DP, SLC22A11, LAMTOR5, GPHN, EMX1, GIPC2, GALK1, RUNDC3B, NDUFV1, ACOX2, IDH3G, MIOX, KIAA1191, DMTN, SCRN2, NAGLU, GLTPD2,
FAM151A, SEPHS2, SLC39A5, HPD, TRIM8, RP11-386I14.2, SPEF1, SLC7A7, ADM2, RP4-592A1.2, TBC1D13, KCNAB2, PAH, ETFDH, CRYZ, PACSIN2, ALDH4A1, MACROD1, ATP6V0C, GALNT18, ADHFE1, CHRNA4, ATP1B1, CDC42P6, TCEAL6,
SLC26A9, ENPP2, TTC38, IL32, SLC28A1, BHMT2, PEPD, XYLB, GAMT, SERBP1P3, AGMAT, NHERF4, SLC45A1, ANGPTL3, ZNF385B, SLC67A1, FAAH, NPL, RP11-548K12.1, SLC7A8, MYOM3, AC009014.3, AC027612.4, RGL1, PRAP1,
SLC6A19, AKR7L, ESPN, FIS1, CYP27A1, A1CF, SLC25A20, KCNK10, AKR7A2, FAHD1, DECR2, RP11-89K18.1, CNPPD1, SLC22A12, AC009506.2, SMIM24, CLCN4, DHRS4, ADSS1, GJB1, SLC22A4, SLC22A6, HYI, TCEA3, TMEM82,
RP11-457K10.2, PSMD8P1, ACSM2B, MORN2, MT1G, SUSD2, DPYS, PFKFB2, NAT8, HABP2, HSP90AA5P, PNPT1P1, UBXN6, TSPAN33, CDADC1, SLC7A9, SSX5, TEX264, DRC4, SPR, MPP1, ARPC3P2, HABP4, ROGDI, CADM4,
ZMYND15, FAM149A, GPD1, API5P2, ENPEP, PFN3, NTRK1, RP11-512F24.1, AVP, CDHR2, DPEP1, LHPP, TMEM150B, TMEM171, SLC2A4RG, SLC25A12, PCOLCE2, SLC16A13, SUSD3, ANPEP, MGAM, CTSF, IDH2, GATM, RNF186
